Transcription factor: TRPS1 (transcriptional repressor GATA binding 1)
Species: Homo sapiens
Database: ChEA3 tissue library, innate immunity
Content: genes co-expressed with the factor in samples of this tissue

Co-expressed genes (300):
ZEB2, DISC1, DICER1, SLC8A1, MAP3K1, WDFY3, ITPR2, SP3, SNX13, ACAP2, BMP2K, RP11-225N10.3, DOCK11, DNAJC13, SETX, CR1, RP11-575G13.2, VPS13C, BIRC6, PLCL2, NCOA2, SOS2, ATP7A, AGO4, FGD4,
ZNF106, TACC1, VPS54, ARHGAP26, SNX18, HOOK3, DPYD, IQGAP1, HELZ, ATM, GJA1P1, LCORL, ADAM10, MBNL2, EVI5, GPR79P, TMEM170B, SMG1P1, CEP350, RNF169, PIK3C2A, C9orf72, UGGT1, MGAT4A, PTPRC,
LPP, FMN1, NIN, IQGAP2, WDR7, DOCK2, HECTD1, TRAPPC11, AC092881.1, LRRC37A15P, NRIP1, GAPVD1, HEATR5A, DSC2, AKAP13, UTRN, DMXL2, FYB1, ZDHHC20, AC002543.2, USP9X, NOTCH2, MARCHF1, WASHC4, IFNGR1,
SNX30, SPOPL, JMJD1C, SNX27, NAIP, ZNF805, ATP10D, USP32, TSNAX-DISC1, TLR1, ATL3, INVS, CEPT1, TBC1D14, PPIP5K2, ZNF484, BLTP1, NLRC4, TAS2R13, CLOCK, DMXL1, LNPEP, FCHO2, SMARCE1P1, RAP2B,
VMP1, MYO5A, SCAF11, KLF3, GLUL, CPSF2, POLK, PLXNC1, AHR, FRYL, MON2, ZNF652, AC003080.4, AQR, RP11-272L13.4, CRYBG3, KATNBL1P5, CCDC88A, B4GALNT2, PBRM1, GDAP2, OSBPL11, CNOT6L, KRT8P46, TUT7,
SDCCAG8, ARL5A, RHOT1, RP11-631M6.3, HECA, AFF1, MYCBP2, RP11-213G2.1, ERCC6L2, RP11-177N22.2, PIKFYVE, DPP8, CAB39, CEP295NL, MAN1A2, PLCG2, SPECC1, NRSN1, MAN2A1, INSYN2B, TLR6, KMT2C, HERC1, CTC-250P20.1, AC090094.1,
SAMHD1, ATAD2B, ROCK1, DENND4C, MANEA, ZYG11B, EFCAB13, LTN1, USF3, PPP1R12A, FGD6, PTP4A2, NUFIP2, RIMBP3, HIPK3, THUMPD1, MBNL1, RIC1, PUS7L, CEP192, TRAPPC8, QSER1, EDEM3, GNAQ, NSD1,
VPS13D, GPRIN3, AP000769.1, LMBRD2, NANOGP4, ATF6, ZNF124, RANBP2, VCAN, USP34, TLR4, ASXL2, AC002366.3, SMG1P3, TRIP11, KDM5A, EFCAB14, AKAP10, ZBTB34, TMEM167A, SSH2, APPL1, SBF2, VPS8, RP11-272L13.2,
UBR3, TDRD6, SLF2, PLXDC2, TASOR, SLC5A3, BNIP2, RELL1, ARFGEF2, WAPL, CARD6, TBCK, CHD9, PRR14L, RPL21P23, INO80D, SRBD1, DNAJC10, UHMK1, KIF16B, NEK4, RP11-445J14.1, KIF13A, MCFD2, RPL7AP64,
DHX29, C2CD5, TRIP12, AGGF1, STARD13, DCP2, ALPK1, COG6, RP11-346E8.1, USP37, DENND6A, FLI1, PEX1, STXBP5, SLC9A6, CYBB, ANO6, MEGF9, C1QL3, ZNF782, ZNF808, HIF1A, RBBP8P1, SPTLC2, ELF1,
VPS13B, NCKAP1L, FAM13A, ABHD18, SNX14, GABPA, ZNF100, RLIM, ATG2B, PGGT1B, BAG4, SEL1L, MLLT10, RP11-1070B7.3, SPG11, FBXL5, USP25, VCPIP1, RP11-270F18.2, IFNK, BAZ2B, TET2, RP11-315D13.1, TOR1AIP1, ZNF148,
TATDN1P1, WNK1, DNAJC16, CLEC7A, MAP3K3, AP3B1, NHLRC3, SOCS6, PIK3C3, TMF1, RNF217, SLK, RP11-62G11.1, CACUL1, TGFBR2, TMED8, RAPGEF6, TLR5, PARG, ALMS1, EEA1, FOXN2, NBPF14, NCOA3, USP3
